Organism: Saccharomyces cerevisiae S288C
Source: Gene Ontology annotations
Aspect: cellular component
Evidence codes: IBA biological aspect of ancestor; IDA direct assay; IEA electronic annotation; IPI physical interaction; NAS non-traceable author statement

Genes annotated directly (8):
- NEL1 (GTPase-activating protein NEL1): part of, IEA; IBA
- SAR1 (Arf family GTPase SAR1): part of, NAS PMID:24062940; IDA PMID:8004676; IBA
- SEC13 (GTPase-activating protein SEC13): part of, IDA PMID:11717432; NAS PMID:24062940; IDA PMID:8004676; IBA
- SEC23 (GTPase-activating protein SEC23): part of, IDA PMID:11086000; NAS PMID:24062940; IDA PMID:8004676; IEA; 1 more
- SEC24 (COPII subunit SEC24): part of, NAS PMID:24062940; IDA PMID:8004676; IEA; IBA
- SEC31 (Sec31p): part of, NAS PMID:24062940; IDA PMID:8004676; IBA
- SFB2 (COPII subunit SFB2): part of, IPI with SEC23 PMID:10749860; IPI with SEC23 PMID:10753972; IEA; IBA
- SFB3 (Sfb3p): part of, IDA PMID:11086000; IDA PMID:12426382; IEA; IBA

GO term: COPII vesicle coat
One of two multimeric complexes that forms a membrane vesicle coat. COPII is best characterized in S. cerevisiae, where the subunits are called Sar1p, Sec13p, Sec31p, Sec23p, and Sec24p. Vesicles with COPII coats are found associated with endoplasmic reticulum (ER) membranes at steady state.
Identifier: GO:0030127
Parent terms: is a vesicle coat; part of ER to Golgi transport vesicle membrane
